L-428
Homo sapiens, Harmonizome dataset Sanger Dependency Map Cancer Cell Line Proteomics

cell line derived from Hodgkin's Lymphoma Metastasis (Cell Model Passports, SIDM00327)

Link: https://cellmodelpassports.sanger.ac.uk/passports/SIDM00327
Set type: cell line
Association: gene-cell line associations by differential expression of genes across cell lines
Measurement: protein expression by mass spectrometry

Higher abundance (98):
- CHEK2 (checkpoint kinase 2)
- MSH2 (mutS homolog 2)
- HEBP2 (heme binding protein 2)
- RALB (RAS like proto-oncogene B)
- RBBP7 (RB binding protein 7, chromatin remodeling factor)
- DBI (diazepam binding inhibitor, acyl-CoA binding protein)
- QPCTL (glutaminyl-peptide cyclotransferase like)
- BPGM (bisphosphoglycerate mutase)
- TRAF1 (TNF receptor associated factor 1)
- URI1 (URI1 prefoldin like chaperone)
- JUNB (JunB proto-oncogene, AP-1 transcription factor subunit)
- ABCB10 (ATP binding cassette subfamily B member 10)
- TONSL (tonsoku like, DNA repair protein)
- BACC1 (BPTF associated chromatin complex component 1)
- OGT (O-linked N-acetylglucosamine (GlcNAc) transferase)
- RECQL (RecQ like helicase)
- CHEK1 (checkpoint kinase 1)
- ANAPC10 (anaphase promoting complex subunit 10)
- GET4 (guided entry of tail-anchored proteins factor 4)
- GRHPR (glyoxylate and hydroxypyruvate reductase)
- CRIP1 (cysteine rich protein 1)
- GCA (grancalcin)
- NRCAM (neuronal cell adhesion molecule)
- KIF11 (kinesin family member 11)
- MFSD1 (major facilitator superfamily domain containing 1)
- PSME2 (proteasome activator subunit 2)
- C9orf40 (chromosome 9 open reading frame 40)
- ACTA1 (actin alpha 1, skeletal muscle)
- RDH10 (retinol dehydrogenase 10)
- SH3KBP1 (SH3 domain containing kinase binding protein 1)
- SMARCA2 (SWI/SNF related BAF chromatin remodeling complex subunit ATPase 2)
- NEFM (neurofilament medium chain)
- CSF3 (colony stimulating factor 3)
- TMSB4X (thymosin beta 4 X-linked)
- CD58 (CD58 molecule)
- CIAPIN1 (cytokine induced apoptosis inhibitor 1)
- BLOC1S1 (biogenesis of lysosomal organelles complex 1 subunit 1)
- BPIFB2 (BPI fold containing family B member 2)
- ILKAP (ILK associated serine/threonine phosphatase)
- SHPK (sedoheptulokinase)
- DNM1P26 (dynamin 1 pseudogene 26)
- RANBP10 (RAN binding protein 10)
- SRI (sorcin)
- DCTN3 (dynactin subunit 3)
- EML4 (EMAP like 4)
- STAT3 (signal transducer and activator of transcription 3)
- PALM2AKAP2 (PALM2 and AKAP2 fusion)
- THEMIS (thymocyte selection associated)
- TCF12 (transcription factor 12)
- DOCK10 (dedicator of cytokinesis 10)
- PURA (purine rich element binding protein A)
- ATG3 (autophagy related 3)
- IRF5 (interferon regulatory factor 5)
- ACTBL2 (actin beta like 2)
- RAP1A (RAP1A, member of RAS oncogene family)
- PDCL3 (phosducin like 3)
- MSH6 (mutS homolog 6)
- LAP3 (leucine aminopeptidase 3)
- RIN1 (Ras and Rab interactor 1)
- JAK1 (Janus kinase 1)
- EPB41L2 (erythrocyte membrane protein band 4.1 like 2)
- FSCN1 (fascin actin-bundling protein 1)
- RRM2 (ribonucleotide reductase regulatory subunit M2)
- TBC1D10A (TBC1 domain family member 10A)
- DCTN2 (dynactin subunit 2)
- LYSMD2 (LysM domain containing 2)
- NMI (N-myc and STAT interactor)
- SH3RF1 (SH3 domain containing ring finger 1)
- GSDMD (gasdermin D)
- GLOD4 (glyoxalase domain containing 4)
- LOC646034
- HGH1 (HGH1 cochaperone)
- CPOX (coproporphyrinogen oxidase)
- CAB39 (calcium binding protein 39)
- NXN (nucleoredoxin)
- BAG2 (BAG cochaperone 2)
- PTGES3 (prostaglandin E synthase 3)
- FAS (Fas cell surface death receptor)
- LRRFIP1 (LRR binding FLII interacting protein 1)
- FLII (FLII actin remodeling protein)
- ABRACL (ABRA C-terminal like)
- PFN1 (profilin 1)
- PSME1 (proteasome activator subunit 1)
- SNX11 (sorting nexin 11)
- BRD3 (bromodomain containing 3)
- NUDCD2 (NudC domain containing 2)
- KPNA2 (karyopherin subunit alpha 2)
- SHMT1 (serine hydroxymethyltransferase 1)
- TUB (TUB bipartite transcription factor)
- LARP4 (La ribonucleoprotein 4)
- IFI30 (IFI30 lysosomal thiol reductase)
- CHMP2B (charged multivesicular body protein 2B)
- HIBCH (3-hydroxyisobutyryl-CoA hydrolase)
- FNBP1 (formin binding protein 1)
- AGFG1 (ArfGAP with FG repeats 1)
- DZIP3 (DAZ interacting zinc finger protein 3)
- TNPO3 (transportin 3)
- HAAO (3-hydroxyanthranilate 3,4-dioxygenase)

Lower abundance (98):
ACBD3 ACSF3 ARFGEF2 ARFIP2 ARHGAP36 BAG1 CATSPER3 CCNL2 CDC23 CDON CHD1L CIB1 COG2 COQ6 CUX1 CYFIP1 DDX10 DLAT DNAJA3 DPP10 EI24 ENAH ERI3 ERO1B FBRSL1
GOLM1 GPD2 HIPK2 ISG20L2 LAS1L LOC105376171 MAGT1 MBD3 MED12 MLEC MPZL1 MRPL23 MRPL32 MRPL34 MRPL47 MRPS10 MRPS11 MRPS16 MRPS22 MUC1 NADK2 NAV1 NECTIN3 NPTN NR1I3
NT5DC2 OXSM PDIA5 PDS5B PEX11B PIEZO1 PIWIL1 PKHD1 PPIC RAB25 RAB6A RAF1 RALBP1 RBM22 RBMX2 RER1 RHOT1 RPP14 RRAGC RTN4IP1 SLC12A7 SMARCA4 SPTBN1 SSR3 STX10
STX6 SULT1A1 SUN2 TECR TGM2 TJP1 TM9SF4 TMED2 TMED3 TMEM33 TMEM9 TMEM97 TMTC3 TOMM70 TST TTC38 TTTY16 UBE4A UNC13D USE1 WDR76 WIZ ZW10
